# ABprppaaap

Organism: Caenorhabditis elegans
Source: Alliance of Genome Resources curated wild-type expression

embryonic cell

Genes expressed here (3):
- ten-1 (EGF-like domain-containing protein;Teneurin-1;Tox-GHH domain-containing protein): (Nematoda Life Stage, in situ reporter) PMID:15936327
- elt-6 (Transcription factor elt-6): (Nematoda Life Stage, in situ reporter) PMID:11532911
- egl-18 (Putative transcription factor egl-18): (Nematoda Life Stage, in situ reporter) PMID:11532911

Identifier: WBbt:0006666
Parent terms: is a apoptotic cell; is a embryonic cell
